Organism: Homo sapiens
Source: Harmonizome dataset PFOCR Pathway Figure Associations 2024
Set type: pathway
Association: protein-pathway associations extracted from figures in published literature
Measurement: association by literature curation

Genes (11):
ASB5, GPR21, ITGAD, MAX, MYOG, PROCA1, PSME4, SRF, SURF2, TRPS1, WDR20

Gene list: PMC3251560__F9
Class IA PI3Kinase Regulatory Subunit, p85A, Mediates Mast Cell Development through Regulation of Growth and Survival Related Genes (Pathway Figure Optical Character Recognition, )
Study: PMC3251560
Link: https://pfocr.wikipathways.org/figures/PMC3251560__F9.html
